dystonia 37, early-onset with striatal lesions
Drosophila melanogaster, Alliance of Genome Resources disease annotations

A dystonia characterized by the onset of progressive dystonia, dysphagia, and choreoathetosis in the first months or years of life that has material basis in homozygous or compound heterozygous mutations in the NUP54 gene on chromosome 4q21.

Identifier: DOID:0060956
Synonyms: DYT37
Parent terms: is a autosomal recessive disease; is a dystonia
Evidence codes: IEA electronic annotation

Associated genes (1):
- Nup54 (Nucleoporin 54kD): implicated via orthology, IEA based on NUP54 (Hsa)
